# TUBA3C

Organism: Homo sapiens
Source: Enrichr library BioPlex 2017
Set type: proteins that physically interact with the named protein or belong to its complex
Resource: http://bioplex.hms.harvard.edu/

Genes (39):
ARHGAP36 ARL4D ATP6V0D1 BCHE CCT2 CCT3 CFAP77 CHRM3 CST7 DCAF12 FAM13C FEZ1 GARIN2 GPN2 H4C1 HJURP HMGB1 HSFY1 LGALS7 LRRCC1 MTM1 OLFM1 P2RY8 PML RETREG3
ROGDI SH2D4A SLC60A2 STXBP3 TCP11L2 TTC5 TUBA1A TXNDC9 UTP3 ZNF24 ZNF384 ZNF408 ZNF416 ZNF610
